# chemokine (C-X-C motif) ligand 8 signaling pathway

Organism: Homo sapiens
Source: Rat Genome Database Pathway Ontology annotations
Evidence codes: EXP inferred from experiment; IMP mutant phenotype

Chemokine (C-X-C) ligand 8, also known as interleukin-8 (Il-8), although a chemokine, engages receptor 1 and 2 to promote angiogenic effects.

Genes annotated directly (1):
- CXCL8 (C-X-C motif chemokine ligand 8): EXP from PID; IMP PMID:26965496; IMP PMID:29679563

Identifier: PW:0000978
Synonyms: Cxcl8 signaling pathway
Parent terms: is a CXC chemokine ELR(+) subgroup mediated signaling pathway
